Organism: Homo sapiens
Source: Enrichr
Each entry lists genes read from a pathway figure of a published paper.

CARD9, IRF3, BCL10, NOD2, CASP1 (PMC3177754 F4)
SREBF1, EBP, GRB2, IGF1R, LDLR, RUNX2, SOS1 (PMC3178084 F2)
MADD, LIPG, TRADD, LEPR, TRAF2 (PMC3178285 F5)
SMAD3, SKI, SMAD2, SMAD4, SMURF2, SMURF1, SMAD7 (PMC3662904 F1)
RET, RHEB, GDNF, BDNF, MTOR (PMC3179880 F2)
MMP2, TIMP3, TIMP1, TIMP2, MMP9 (PMC3179949 F6)
CASP9, BAX, CASP3, FADD, EPHA2, BID (PMC3180062 F8)
CASP9, FAS, ACAT1, CASP3, FADD (PMC3180107 F1)
FAS, TRADD, FADD, TNF, TRAF2 (PMC4665079 F4)
CDK6, CDK4, AKT1, CDK2, CDK1, PDK1, GIP, FOXO1 (PMC3180440 F2)
GAB1, FRS2, GRB2, CBL, SOS1 (PMC3809064 F1)
TLR2, NLRP3, TAB1, TLR4, TLR3 (PMC4122337 F2)
SRC, KEAP1, CAV1, VCAM1, ICAM1 (PMC4169059 F2)
DIABLO, BAD, FAS, BAX, BID (PMC3182268 F1)
TRAF6, TIRAP, IRAK4, IRF7, TAB2 (PMC3182762 F1)
HDAC1, HDAC2, TRADD, TRAF2, CIB1 (PMC3183286 F2)
SOCS3, IRS1, STAT3, IL6R, TYR (PMC3183400 F4)
SCD, IRS1, FAS, MTOR, LPA (PMC3185489 F1)
TLR2, MYD88, MAVS, MAPKAP1, IRF3, TLR9, IRF7, TLR3 (PMC3185509 F1)
TLR2, MAVS, RNASEL, IRF3, TLR9, TLR3 (PMC3185509 F3)
STAT1, STAT2, TYK2, IFNAR1, JAK1, IFNAR2 (PMC3185527 F3)
STAT1, TBK1, STAT2, IRF3, IRF7, TLR3 (PMC3185539 F1)
SRC, RHEB, HYAL2, RAC1, MTOR, TLR4 (PMC3185594 F8)
TRAF6, IRF3, TRAF3, IRF7, TLR3 (PMC3185611 F1)
RHOA, HDAC6, CD4, CXCR4, ITK, TIAM1 (PMC3185699 F1)
CD4, CXCR4, FAS, BAX, FADD, BID (PMC3185763 F1)
STAT2, TYK2, IFNAR1, JAK1, IFNAR2 (PMC3185810 F2)
CYP27A1, MYD88, CYP7B1, CYP7A1, CYP8B1, FGFR4 (PMC7919658 F3)
SMAD3, SMAD2, SMAD5, SMAD4, SMAD1, ENG, TGFBR2, EPHB4 (PMC3187860 F1)
SRC, BAD, STAT3, HGF, GAB1, GRB2, MTOR, MDM2 (PMC4829549 F2)
IRS1, TSC2, TSC1, GRB2, MTOR, IGF1R, MAPK14 (PMC3187934 F2)
SRC, EGFR, ARF6, TIAM1, CDC42 (PMC3188704 F1)
BMP4, EBP, STAT3, IFNG, LIF, OSM, JAK2 (PMC3188880 F2)
ADAM17, HEY1, CDH1, ADAM10, HES1 (PMC6947643 F2)
CD40, LTBR, REL, RELB, PTS (PMC3189824 F2)
LYN, SYK, BTK, FYN, PDK1, MTOR, HCK, LAT (PMC3190874 F1)
LYN, SYK, BTK, CSK, FYN, TLR4, TRPM4, LAT (PMC3190874 F2)
CLDN7, EPCAM, SOX2, ADAM17, PSEN2 (PMC3190890 F7)
TGFB1, SMAD3, SMAD2, SMAD4, MYOCD, SRF (PMC3191051 F9)
SMAD3, SMAD2, SMAD4, STAT1, NOD2, SMAD7, JAK1 (PMC209413 F1)

Collection: PFOCR Pathways 2023
